# Cognitive deterioration

Organism: Homo sapiens
Source: DisGeNET, all sources
Class: Mental or Behavioral Dysfunction

Score 0.1 to 0.3 (1):
APOE

Score below 0.1, mostly text-mined (38):
- APP (amyloid beta precursor protein)
- ACHE (acetylcholinesterase (Yt blood group))
- SYNJ1 (synaptojanin 1)
- AGER (advanced glycosylation end-product specific receptor)
- ALB (albumin)
- FAS (Fas cell surface death receptor)
- BCHE (butyrylcholinesterase)
- BDNF (brain derived neurotrophic factor)
- CHI3L1 (chitinase 3 like 1)
- COMT (catechol-O-methyltransferase)
- ACE (angiotensin I converting enzyme)
- NR3C1 (nuclear receptor subfamily 3 group C member 1)
- HTT (huntingtin)
- HTR6 (5-hydroxytryptamine receptor 6)
- ICAM1 (intercellular adhesion molecule 1)
- IDE (insulin degrading enzyme)
- IGF1 (insulin like growth factor 1)
- IL1A (interleukin 1 alpha)
- IL1B (interleukin 1 beta)
- IL6 (interleukin 6)
- IL15 (interleukin 15)
- MX1 (MX dynamin like GTPase 1)
- PNP (purine nucleoside phosphorylase)
- NRGN (neurogranin)
- PSEN1 (presenilin 1)
- RNH1 (ribonuclease/angiogenin inhibitor 1)
- CCL11 (C-C motif chemokine ligand 11)
- SPAST (spastin)
- VCAM1 (vascular cell adhesion molecule 1)
- IL18R1 (interleukin 18 receptor 1)
- EBI3 (Epstein-Barr virus induced 3)
- CYP46A1 (cytochrome P450 family 46 subfamily A member 1)
- WDR45 (WD repeat domain 45)
- ZFYVE26 (zinc finger FYVE-type containing 26)
- NPTN (neuroplastin)
- C9orf72 (C9orf72-SMCR8 complex subunit)
- IFNL3 (interferon lambda 3)
- MTRNR2L12 (MT-RNR2 like 12 (pseudogene))

UMLS: C0854193
